germ line
Pristionchus pacificus, WormBase anatomy annotations

cell line which early in development becomes differentiated from the remaining somatic cell line, and alone has the potential to undergo meiosis and form gametes.

Identifier: WBbt:0005784
Parent terms: is a Cell; is a Tissue; part of reproductive system

Genes expressed here: enriched, WBPaper00045473 (34):
Ppa-pph-6, Ppa-exos-3, Ppa-crn-3, Ppa-tsg-101, PPA48733, PPA50441, PPA40164, Ppa-dnj-22, PPA47087, Ppa-dpy-30, Ppa-mrpl-4, PPA50225, PPA37497, PPA49313, PPA50967, Ppa-mrps-2, PPA09751, PPA52310, Ppa-sec-20, PPA15349, PPA08843, Ppa-ulp-3, PPA25192, Ppa-let-502, PPA00967,
Ppa-tbg-1, PPA50426, Ppa-dhps-1, PPA51043, Ppa-trxr-1, PPA50227, Ppa-zyg-9, PPA08230, PPA22835
